negative regulation of cell-cell adhesion mediated by integrin
Mus musculus, Gene Ontology annotations

Any process that stops, prevents, or reduces the frequency, rate, or extent of cell-cell adhesion mediated by integrin.

Identifier: GO:0033633
Synonyms: negative regulation of cell-cell adhesion mediated by integrin complex
Parent terms: is a negative regulation of cell-cell adhesion; is a negative regulation of cell adhesion mediated by integrin; is a regulation of cell-cell adhesion mediated by integrin
Regulates: negatively regulates cell-cell adhesion mediated by integrin
Aspect: biological process
Evidence codes: IEA electronic annotation; IMP mutant phenotype; ISO sequence orthology

Genes annotated directly (2):
- Swap70 (SWA-70 protein): involved in, IMP PMID:15542837
- Wnk1 (WNK lysine deficient protein kinase 1): involved in, IEA; ISO
